microRNA: hsa-miR-128-3p
Species: Homo sapiens
Database: ENCORI (starBase), predicted sites supported by Argonaute CLIP-seq

Targets (2470):
GALNT2, MED14, CD34, ECHDC1, PI15, POLR2B, KIAA1958, FKBP15, CABLES1, CBX5, TMEM64, APH1B, GRK4, RSF1, CPOX, CEP192, NUSAP1, SPATA2, HECTD2, NEK7, ERCC1, ABITRAM, ARK2N, BTG2, JAM3,
LPP, ORC5, SESN3, ALG11, PDCD4, NSA2, TMEM170B, MIEF1, BAX, DICER1, TMED5, CMTM4, LIN28B, ARHGAP21, ADAM19, ELL2, GLCE, DNAJC24, ERLIN2, HMGXB4, FBLN5, TIA1, MTERF4, KLF9, PLXND1,
PPP1CA, IBTK, ZNF708, ARHGAP19, UBN2, GPS1, FMNL2, MGAT1, RAP1B, ZNF140, SEC16A, CNOT6, GATA4, CIC, BCOR, SIRPA, SLC22A23, LATS1, PRRC2C, PFAS, OGA, LTBP1, RBM24, FNDC3A, ELFN2,
CDC42BPB, DPY19L4, NCAPD2, COL5A1, MFHAS1, DSTYK, TNPO1, ADAR, SEC22C, NKTR, ACAA2, LMNB1, ZNF638, PIGM, STIMATE, LIN7C, STK4, C2orf68, UBE2V1, BRSK2, ZBTB20, USP22, SNAP23, MESD, SETD5,
TATDN3, DPY19L1, SASH1, GPX8, COL1A1, PLPPR4, TLN1, PPP4R2, SPTBN1, RABGAP1, CNNM2, CCDC117, FABP5, BLCAP, UNC119B, TYMS, TPPP, MEF2A, DOT1L, LGR4, MCRIP2, ZNF124, SMC5, UGP2, ZNF138,
ACVR1, AKT2, SLK, TXNDC5, UBE2L3, PSKH1, SLC1A4, BRWD3, STOX2, REV3L, LOXL2, CLDND1, RBBP5, PRR16, PIGT, IER2, GNB5, PRMT1, TDG, H3-3B, TNRC6C, SLF2, GID4, TOLLIP, COP1,
RBM23, CDS2, RSBN1, CPTP, FAM43A, ALG9, EIF5, GCNT2, CAV1, ZBTB39, MAPK1IP1L, PPME1, SUSD1, COG3, CDK8, EPB41L2, SFRP1, USP25, HMCN1, TMEM151B, TMOD2, GPC4, UBAP2L, FASTKD5, SLC7A6,
MAPK14, MRPL38, PJA2, FAT4, PPARG, C5orf15, SH3RF1, CHST14, TSR1, NXF1, TEAD4, RBX1, CREBBP, DERL1, GATAD2B, DLG2, SLC46A3, BBC3, MAK16, RSBN1L, CDC50A, NFIB, CDC42EP4, EPHB1, NFIL3,
PDGFRA, TIMM10B, NOG, DPYSL2, DMD, G6PC3, CORO1C, LHFPL6, PLAGL2, PMEPA1, TRIM23, TRIM3, CDH24, UBE2N, HOXB8, YIF1B, ARHGAP30, RCC1, EIF4H, SLC39A10, SLC35B4, HNRNPH1, MTERF1, NR2F6, USP47,
EP300, SYNM, MBOAT2, RPL15, POLR2D, MAP4, H2AZ1, SLFN5, AC087721.2, FILIP1, H2AZ2, EHF, CASP7, KDM6A, ZHX3, MAN2A2, KLHL42, KIAA0408, HLF, MAP3K3, APMAP, IGFBP5, GIGYF2, USP28, FBXL17,
ZNF652, SS18, ROCK2, BICC1, DLST, DBI, RCAN2, MAGEF1, TIMP2, ELF4, TOR3A, BCAP29, C6orf120, ZNF266, WDR36, ZFP36L1, CSE1L, MAP3K1, HNRNPA0, STX3, GPR161, CNNM4, WSB1, AGAP1, ATP1A2,
ETV1, GOT2, ZNF697, POLDIP2, RERE, AMMECR1, CBL, MYT1L, ADCY6, RMND5A, GTPBP10, AL591806.2, KDELR2, ZBTB35, MOB1A, ZNF329, YME1L1, KPNA3, TMPRSS13, GMPS, PTAR1, MSTO1, DZIP1L, ZDHHC7, MOB3A,
ADRB1, NID1, TMED7, SEPTIN11, SUZ12, AC069544.1, TIMM13, GDF15, SEC62, DMKN, SERBP1, TNKS2, PCTP, SAR1B, TMX1, IST1, ANKRD52, FAIM2, AAGAB, CNTLN, GAD2, FNDC3B, CNN2, SAMD12, TBP,
LSAMP, PITHD1, PHC2, LRBA, GALNT7, RTN3, TRAPPC4, PGRMC1, SUMF1, SP1, ZNF267, EXOC8, ANKRD12, LMTK2, HOXB7, SMARCA2, HDGF, MARCHF7, MN1, HDGFL2, KIF5C, AP1G1, VAMP4, VBP1, HNRNPA2B1,
ADNP2, ZNRD2, APOLD1, SBK1, CITED2, AHSG, HS6ST3, GRB2, VGLL3, HBEGF, TGFBR3, ARHGAP5, APEX2, GARRE1, POU2F1, CTDSPL2, FCF1, TET3, MTHFD2, MAPK1, MKI67, EEF2K, POC1B-GALNT4, B4GALT5, KCTD20,
NT5DC1, TSPAN13, TAGLN2, EXPH5, BID, FOXB1, RAPGEF5, STEAP2, PEX19, ITPRIPL2, RNF26, ZFYVE9, REPIN1, SEC24A, PXMP4, PEAK1, DUT, USP24, AC132217.2, FOXP4, MAP9, AL807752.7, RIC1, CNOT1, KDM7A,
GALT, FBXO21, HECTD1, CASC3, USF3, PBXIP1, KIAA1549L, TGIF2, VEGFC, SMIM14, IMP4, BPNT2, NUP210, CLTC, RGS1, IBA57, COPB2, SPIRE1, MINK1, NFIA, SOX7, TPM3, IKZF5, GCC1, SLC39A14,
LAMB1, SCAF11, RRM2B, PLAGL1, RMDN3, ADCY2, RASGEF1B, AC022414.1, PTGFRN, TYW2, AP1S2, KCNK5, PSAP, FBXO17, INTS11, SUPT7L, RAB34, SGMS1, ADAM9, PON2, POPDC1, PTCHD1, ARL4C, SLC3A2, ABCC5,
GNB2, OAF, KMT2C, ZNF12, LMO4, NCOA6, MAGI3, HTT, TNKS, CDC42, ZNF559-ZNF177, GXYLT1, CNOT8, RAB4A, E2F5, ZNF664, ZNF597, PHF13, GRK3, BTBD6, LTBP2, FUBP1, TMEM126B, VPS41, AVL9,
LANCL1, TERF1, RO60, DCP1A, PGBD5, DENND11, HIP1, C1orf21, FOXC1, APLP2, SNTB2, SLC25A1, EXOC2, TMEM161B, KPNA1, PHF20, PTPN5, ARHGAP32, AGO3, RAB22A, STRN4, DCBLD2, DLAT, NDRG4, CETN3,
PLD1, CXCL12, UBP1, ALCAM, ADSS2, CDC42EP3, CDR2, ERC1, WRAP73, ZFP82, TP53INP1, EFNA5, GATD1, EXOC5, ZEB1, PDK4, KIAA0232, FAABTP, CCND1, ATP9A, CHTOP, SEPTIN7, GABPA, STEAP3, CFL2,
PTCD3, INO80D, FAM13B, ARID1A, ITGA8, GRIN2A, ARMC6, AMD1, CANX, TSC22D3, EIF1AD, ZBED11, NECTIN1, CNEP1R1, TASP1, NONO, GPI, PFKL, ADAM10, MCM4, PLXNA2, DHCR24, MAP3K2, CPNE8, RANGAP1,
SKP1, IRS1, PALS1, NISCH, PAQR3, OPCML, TOB2, RNF144A, SFT2D3, DIP2A, PDE3A, EEIG1, PAGR1, UNC50, PFKFB2, CCT2, FBXW2, CSNK1A1, CAPN1, STX7, OLFM1, ARNT2, KLHDC10, CHMP6, CYLD,
SBF2, PHACTR2, FAM222B, STK35, TET1, ASB6, KCNMA1, RNF166, RAPGEF2, YOD1, GDA, TBC1D12, TMC7, RAB6B, RNF38, PTBP3, NUP133, TRIB1, CIAO1, HPS5, GABRG2, PUS7L, SNRPN, ZNF805, CAB39,
APPBP2, PPP2R1A, ARF3, SLC26A2, LIPT2, VPS4B, SLIT2, GNAS, DCAF12, FZD7, SLC41A1, KAT7, ANGEL2, ATP6AP2, YWHAE, ENSA, NOL11, DDAH1, AACS, PPARGC1B, ATP6V0E1, NEURL4, RNF111, STK24, LMNB2,
RAB3B, TSPYL1, ZNF778, NT5DC3, PDS5B, AGL, PDLIM1, SLC12A9, ASPH, MAP3K4, MTX3, KATNBL1, VEZF1, MZT1, SCAMP2, NUP58, CEMIP, PPIL4, FNBP1L, C1orf52, SSR3, ARL5B, AC006064.6, CPNE1, ZNF587,
IPO7, HEG1, SMURF2, CREBL2, BLOC1S5, HMOX1, TMEM39A, GAA, PITPNB, SIX4, TOMM40L, SLC30A1, RAD18, EFR3A, SLC35E1, ZNF574, GPR180, SGPP1, ATAD3A, PAPOLA, JAG1, APC, CDCP1, FAR1, YTHDF3,
CMTM8, ERCC6L, HBS1L, TPT1, NUS1, SAPCD2, TBC1D20, BAHD1, MAP2K4, EGFR, SSH2, ATP6V1H, MRPS23, POLQ, MAD2L1BP, VAPB, CHD8, PAK2, CHD2, DYRK2, MAD2L2, ASB1, CUL2, PHLPP2, DCTN4,
FXR1, WSB2, HCFC1, CTSZ, HNRNPH2, MED13L, FXYD6, DGKZ, ZNF703, CLDN4, MAST3, CHD1L, CTTNBP2, NSD3, RBFOX2, DTX3L, LRR1, TEX2, ZZZ3, UBE2J1, RBSN, CBX1, ESRP2, CSRNP1, CIP2A,
CMTM6, PEA15, NRP2, BACE1, TIMCC, AC136475.9, NT5E, TFDP2, CDKN2A, FRYL, TMUB1, KITLG, IGF2, FBXO45, ECE1, SIRAL2, TMEM98, NEBL, MBTPS2, ARCN1, MLLT10, CGN, MYL12A, CLDN1, PTGS2,
UBXN2A, RPF1, TOPBP1, ZNF81, SUMO1, SLC38A1, MPPED2, TPM1, IREB2, INPP5A, USP34, TMEM248, POFUT1, FAM222A, MYO5A, GOPC, HAS2, LAPTM4A, XYLT1, CLCN6, PTBP1, CLN6, UTP14C, KAT6A, EPAS1,
C2CD2, PIM1, TMCC1, MKRN3, KDM2A, MMD, UAP1, CREG2, PANX1, ATL3, AC091167.2, SUN1, PGM2L1, FGF13, TMEM121B, PLK2, IQSEC1, TICAM2, CPEB2, SNX13, RETREG3, ARPIN, POGZ, PKD1, LIMK1,
MACROH2A1, JUN, H3-5, DOCK4, SORBS2, KIAA1191, PAPPA, EXOSC6, PCDH7, PLPP6, CHMP4B, TMED3, RAB3IP, MTMR4, ZNF710, SHTN1, MTPN, PLXNA1, CCDC6, DDIT4L, TENT5A, KPNA5, SH3PXD2B, FBXO28, KLF3,
RPS24, HMGB3, ZNF148, ORMDL3, MTSS2, SORL1, TASOR, TCIM, ARPC1A, LYSET, HNRNPL, XRN2, N4BP1, TRIM25, BMI1, ZFHX4, SORT1, LIFR, CCNK, KSR1, XBP1, ZCCHC2, ZNF789, RAB6D, MIA3,
GINS1, CDH11, DDX3Y, DAZAP2, CCL7, RORA, COX15, HNRNPLL, RNF169, CYREN, UBTD2, ATP6V1A, AC087289.3, GSPT1, NDST1, SNRPB, LMBR1, SNX12, ACTA2, WWC1, BAZ1A, EHD4, SCD5, UBE2E3, CHTF8,
PHB1, SYNRG, STK39, USP46, ADAMTS5, VPS13C, GDE1, THBS2, DFFB, SV2A, NOP53, ETS2, HLTF, ASH2L, PPM1A, CIAO2A, FOXK2, GALNT5, AC012254.2, WDCP, PIP4K2B, PHF24, ARF6, CREB3L2, USP2,
ATP5MC3, ZBTB47, FEM1B, UGCG, TANK, NEURL1B, SHOC2, PRR12, CCDC43, HIPK3, MFN1, BAK1, PPIP5K2, TIMP3, CDV3, CBLN4, DGCR2, RER1, CBX2, PSPC1, ERG, TRIAP1, ANGPT2, HNRNPA1, RGS5,
SDE2, LRRC58, MYLIP, WDR47, RCAN3, ZC3H11A, UBE2G1, HYOU1, POLDIP3, SUCLA2, PXDN, GPAM, TTN, MRS2, CSDE1, NOVA1, PRP4K, APEX1, TMEM9B, LRRFIP2, ZNF217, NCKAP1, TTC17, TDP1, MED28,
IP6K2, TMTC4, AC008982.1, H2BC5, HACD2, ZFP36L2, LIPA, PTPN3, MARVELD2, FLNC, PHF6, SPG21, ZBED4, RBM12, MPRIP, EIF1AY, SKIDA1, ARHGAP1, CDH5, ACADVL, ELK4, CTCF, HOXA10, STARD7, OXA1L,
ITSN1, KLHL3, PRKX, MIA2, PTCH1, MAPK6, CLIP1, DCK, CRTC3, EDRF1, KBTBD8, PIM3, PCDH9, ZNF100, UNC13B, TUSC2, DAP, NEDD8, TBC1D13, SH3GLB1, PKP4, ARIH2, GATA2, GOLGB1, ELMO1,
NUP43, LIX1L, NDFIP1, FAM91A1, EMC8, DNAJC13, CPD, MBD3, FN1, SLC18B1, SLC38A10, CLIP4, TYSND1, RAB3D, GTF2H5, HMGN1, THAP1, BCL2L1, MSANTD4, KBTBD6, EXOSC7, CAMTA1, UBE2D1, SEPTIN10, MME,
TMED7-TICAM2, CD276, CYP7B1, TERF2, AL139300.1, COX7B, DSP, SOCS5, AL096711.2, STRAP, JCAD, PARP14, ZMAT3, DLG3, OLA1, WDR12, SLC2A3, PDXK, CYB561, SERPINE1, XRN1, SLC39A9, HOXA5, EIF2B1, CDK16,
TAOK1, PIP4K2A, NR2C2, NLN, DAD1, KIF3A, DNAAF9, GLTP, SAFB, TADA2B, BCL2L2-PABPN1, SGCG, NMD3, RDX, C6orf132, NAA50, LCOR, MCL1, SLC7A11, LAMC1, NPEPPS, LPCAT1, MTURN, FLNA, ARRDC4,
ARL13B, CCDC68, ASAH1, FANCD2, RGS2, XPOT, BIRC5, ARL2BP, HNRNPUL1, ARHGAP25, THY1, SLCO4A1, SPIDR, PDHX, EEIG2, INIP, SRP9, NKX3-1, EZH2, ATP6V1C1, CLSTN1, AAK1, NECTIN2, ARHGAP28, GNPTAB,
CMTM3, EGR3, FOXP2, PEBP1, WEE1, FAM217B, HEATR5A, SMC1A, CIRBP, ZNF445, BMP2K, CNN3, IQGAP3, HLA-B, MARK1, EXOSC2, PHGDH, SLC24A1, GNA13, MMS22L, PPM1E, REEP3, F3, IRS4, TOR2A,
SOX11, CTU1, AKAP8, BMPR2, NAP1L1, TRIM4, EEF1A1, RBM26, NR3C1, C1orf35, TOR1AIP2, CSRP2, RICTOR, EN2, MYO10, SLC25A40, MAN2A1, PLCL2, SETD2, GNB1, DENND1A, RREB1, RPS6KA2, MARCHF5, NAV2,
ITGA6, PTPN9, ITGA5, FBXL20, TINAGL1, NIN, FEM1A, SLC38A7, BTBD3, NGRN, ROR1, TRIO, RAP2A, RPN2, B4GALT3, CEP350, TOX4, KMT2A, HSDL1, CRKL, ZNF146, NREP, USP14, PHLDA2, SNUPN,
VGLL4, BRD8, GPR174, ST6GALNAC3, SIN3A, CTSB, AK4, ADD1, IMP3, NAA60, PLCB1, EPS15, TLK2, SCAMP3, KCNC4, CXCL2, EDEM3, KIF1B, CDC14B, GOLGA8B, CD2AP, EML4, RC3H1, ZDHHC9, SUDS3,
MYH10, PRKCA, PRKCB, PLAU, PPDPF, REEP5, PURA, OTUD7B, CNBP, LDB2, MGLL, HDHD2, ITGB1, RPL17-C18orf32, NEDD1, RUNX1, TUBB4B, GHR, PCYOX1L, PTPRJ, NFE2L2, CHKA, DIDO1, AMER1, PEAR1,
CDK5R1, RYBP, TMCC3, CLK1, ANKIB1, RFX3, PDAP1, PTPRT, CHMP2B, PAIP2, PDE7B, FAM133B, CHORDC1, SEH1L, NXT1, DDHD1, POLR1A, NBL1, TNS3, SNAP47, PDE8B, ARHGAP12, LYSMD3, ETS1, AGPAT3,
DYRK1A, PHYHIP, SLC23A2, GASK1B, STX6, CYP1B1, BLTP1, ENAH, YIPF5, OXR1, CNR1, MRPS33, VPS18, NABP1, BBX, NAB1, NOP2, LGALSL, PNPO, DCAF4L2, SF3B3, RAMAC, SEMA7A, MED6, TTC3,
SIK1, TNRC6A, NUDT19, DYNC2LI1, DAP3, BLTP2, LPIN2, AP3M2, TP53INP2, LONRF1, FAM162A, HMGN3, KIAA0319L, URGCP, NRXN1, UGT8, LRRC59, ZNF226, GOLM1, RB1, DHX40, FAM107B, C21orf91, VPS13A, IPMK,
SELENOT, TSC1, FBXO30, FAM234B, NECTIN4, SPOP, DIXDC1, LAMP2, APPL2, ABHD2, NKX3-2, HOXA13, DPYSL5, TMA7, JUNB, CD46, BUB3, SIN3B, GGA2, DDA1, NRXN3, VAV3, CHM, C6orf89, PCNX1,
CHMP1B, RTN4, INSR, PICALM, PTGDS, COL3A1, SHH, ETNK1, ISOC1, GPD2, GSK3B, NOL4, MAML1, ESCO2, TWSG1, DHX33, BTG1, CEPT1, ZNF800, TOMM22, CAP2, HNRNPR, AMER2, MTR, KDM5A,
TRMT2A, TSPAN12, SESN2, GFOD1, MREG, IDS, MBTD1, NCOA7, RBBP4, ZIC5, SMARCC1, AP3D1, YWHAZ, TDRP, MRTO4, GOLGA8A, ANKRD40, ICMT, RTKN2, AL035461.3, TMBIM1, AGTPBP1, CNOT7, PPIF, YWHAQ,
NUDT16L1, LCLAT1, GOSR1, SRPRA, CALU, PRKAR1A, ELOVL5, KLF13, RPA1, PREPL, AXL, LSM12, TXNIP, PDPN, MEIS2, PRKCD, E2F3, ZNHIT1, NFE2L1, MRI1, ENTREP3, DHTKD1, ILF3, CLDN3, ASAP1,
USP36, WHAMM, CACYBP, USP12, BCL11B, WNK1, HIPK1, CRLS1, ABHD17B, SHANK3, PRLR, ATXN7L3, ARHGAP29, SLC35F6, ZBTB41, FOXN2, NTRK2, EIF6, MDN1, SIRT1, PHTF2, DCPH1, MSL1, LIMD2, UNKL,
UBE2E1, FGD6, TMT1A, GBP3, BLOC1S5-TXNDC5, SOX6, TENT4B, ZNF177, GDF11, ENDOG, HIC1, TIGAR, NSD2, CAPN7, MMRN1, TXN2, ITPR1, NF1, PKDCC, SLC39A11, ZBTB18, FAM89B, IRF4, MYO1B, NTM,
C18orf32, PALM2AKAP2, RPRD1B, TGFBR2, HDIP1, CNKSR2, CLP1, EAF1, MED13, MTAP, WDFY3, GLCCI1, ZBTB5, CAND1, KCTD10, MNT, STON1, AHRR, SYT1, EPB41L1, SLC17A5, CLNS1A, ANKRD28, SLC6A17, SMCR8,
TRIM2, BLOC1S2, LDLR, ELK3, ANKFY1, GALNT10, ZNF207, TGOLN2, KIF3B, PFKM, RRAS, RAI14, OSTF1, GK5, MAPKAPK5, RNF217, NUP153, PRKAA1, MXD4, NOTCH2, IGSF3, CCND2, P4HA1, TNS1, ELOVL4,
FAM117A, SYAP1, ANXA4, INA, STBD1, SEC61A1, ANXA2, ITGA2, NRBF2, ZNF562, PWWP3A, MIER3, DLL4, TMEM178B, UBE4B, DVL2, MAFF, GRIA4, TOMM70, DYNLT1, PER2, ATP2B4, ARFGEF1, ZFX, KCND2,
FRS2, SLF1, SLC12A6, GRPEL2, ARID3A, PHLDA1, PTPN4, HMBOX1, MOB1B, AFF1, CYRIB, C22orf39, DIS3, CELF2, ATG9A, SEC24B, MTCL2, SATB2, CDR2L, LIN54, MTMR7, SLC5A3, TCAP, SMAD4, AEN,
TGIF1, PPP2R2A, NAP1L2, STK38, LYRM2, TLE4, RAVER2, MDM4, RAB21, SELENOI, CACUL1, CREBZF, RGMB, DERPC, CCNT1, FNBP1, PDK1, ITPRID2, ZBTB44, XRCC6, SERF2, TMEM167A, GMFB, AL049650.1, TGFBR1,
TMTC2, TCF3, NDUFV3, TBX5, ARFGEF2, SIKE1, HOXC6, APCDD1, EYA4, CAPZB, ELP2, UBE3C, FBXO10, CD93, PXN, MKNK2, C11orf58, CCNT2, CEP135, ARHGEF12, KIF13A, UBE4A, ABHD17C, TRIP10, PSIP1,
FARP1, DUSP5, TOR1A, THRA, ELAVL2, C12orf76, RRM2, FAM135A, USP9X, ELF2, SYT4, EPHA4, CDPF1, SLC20A2, CBLB, TICRR, SLIT1, SPRED1, HSPA9, PNRC2, NCAM1, MEGF9, MMGT1, RPL37, CCNE2,
HMGCR, TMEM50A, DDIAS, RPS6KB1, ASF1B, CAST, ZNF462, TMEM127, ADAM12, UBXN7, SGPL1, RGS16, GET4, LEMD2, WNT5A, CHGB, NUDT21, FOXO1, PIK3R1, RNF24, SLC22A15, RGL1, ATXN10, ACVR2A, GATD3,
ERLEC1, TNFRSF10B, DEPDC1B, TFPI, RCHY1, RABEP1, PIP5K1C, C19orf25, SPTY2D1, TSPAN7, RASD1, C5orf24, IL2RB, GNG12, GATA3, SEMA6A, NRARP, PPP1R21, CRLF3, GPATCH2, CTSD, TRMT112, PPTC7, ATP6V0A1, IL16,
MET, MINDY3, ERG28, EML1, ZNF618, PARD6B, PCBP1, ZNF106, RELCH, ARB2A, PDPK1, KATNIP, AKIRIN1, PLEKHB2, ZNF607, MVB12B, TMEM123, OTUD4, LUM, RCAN1, ATAD3B, LUC7L2, TYW3, SATB1, ALDH3A2,
DENND2C, SPTAN1, SLC39A13, HSD17B12, NFYC, EZH1, IFNAR1, ANK3, MTDH, DCTN5, RESF1, SLC9A1, STK25, ZBTB34, AGO2, CCSER2, LUZP1, WDR37, MGRN1, PMP22, KDM3A, UBE2E2, FBXO11, TBC1D25, TOMM20,
STX2, PPIG, RNF213, ARID4B, SUCO, RLIM, NDUFAF6, SPRY2, FAM47E-STBD1, SMAD2, ARMC8, KMT2E, MRPS16, SSR1, LAPTM4B, TNPO2, NPAS3, TRIM59, TAOK3, ABCD3, TMEM184C, PIK3CA, SERP1, SHE, PDE4D,
TJP2, RAP1GAP2, KLHL31, SRSF1, NDFIP2, FOXO3, ZCCHC17, SLC11A2, NACC1, PSD3, HINT3, RND3, AC015813.2, SMC2, ENO2, NSMF, IFT80, MYADM, DNAAF5, F11R, WWC3, MGAT4B, LZTS3, SIK2, GATAD2A,
YPEL3, HMGA2, PAQR4, USP42, JCHAIN, CDK18, NFAT5, BHLHE40, AGRN, THRB, TIRAP, TRAPPC8, MFGE8, POU3F2, SP2, SLC30A6, GLUL, GAREM1, AJUBA, SIX2, TNFAIP3, DCP2, HIPK2, PEX26, CHML,
LYPLA1, KAT2A, LMBR1L, ZNF490, NR1D2, TMEM65, AKAP11, CIPC, EIF5B, GNS, SAMD10, SNPH, FASTK, NCOA5, KRAS, GRIN2D, ZFAND2B, CSF1, KLHL9, WDR90, AFAP1, RPIA, PACSIN2, AKR7A2, PLPBP,
AQP1, HSPA13, RNF125, EIF2S2, UBR5, NDC1, TPD52L2, DPP10, CCDC50, RUFY3, PSEN1, CBFB, PPM1K, SON, BET1L, FNTB, U2SURP, HK1, SF3B1, BAG2, GFPT2, BCL7A, ADORA2B, RCBTB1, SALL4,
EDC3, HEPACAM, SMG9, SLC1A2, XXYLT1, TBC1D32, CCNF, AC025283.2, SLC16A6, AC099850.2, ZKSCAN1, SLC7A5, SMAD5, APOOL, MAP2K1, MKLN1, MYBL1, HEY1, ARL8B, PPP2R3A, NPTX1, MCC, PNMA2, XPR1, RIMS4,
DCAF7, NAGA, BCL3, GALNT11, ELMO2, FOXQ1, PGR, TTC9, PPP6R3, UHMK1, EMC6, PTTG1IP, GLOD4, PIKFYVE, GABBR2, MYCBP, RPRD1A, GTPBP1, PDGFB, SPINT1, PLPP3, FADD, EFHD2, STIM2, GLS,
ABL2, RALGAPA2, ARL4D, WDR35, PIANP, PABIR2, PPP1R3B, FDFT1, PEDS1-UBE2V1, GNPDA1, IFITM1, CXADR, RANBP10, MCU, TUB, PEG10, DIP2B, FJX1, PRKAG2, H6PD, TCF4, PKN2, PVR, DENND1B, LASP1,
AC098850.3, HMCES, CGGBP1, DCUN1D3, SPIN1, ERBIN, ITPK1, LRRC8A, LRATD2, HGS, ENPP4, SPATA2L, CDK19, CARM1, CTDSPL, MINPP1, RUNX1T1, DNAJC12, SZRD1, HSPD1, ULK1, CCDC149, DNAJB1, GTF3A, AK2,
DDI2, CCT3, DBF4B, HOXA7, ZFHX3, ILK, TPR, DDX3X, RELT, RASEF, FLRT3, ZNHIT6, VCL, VANGL1, ASXL1, NOP10, PDE3B, PANK1, HYCC2, RAB5B, SLC12A4, NCBP1, ZNF385A, NBPF15, ETF1,
MSI2, TXLNG, ZNF362, UST, RBM28, CABLES2, VAMP8, CHL1, NECAP1, TMEM41B, ERGIC1, RIMKLB, CYCS, PPP1R9A, LSM1, TLNRD1, SNRNP27, SMIM15, ODF2, ITGA3, LRRC1, PWWP2A, STAU1, SH3PXD2A, DNAJC6,
UBE3A, NXT2, DCUN1D1, ADNP, BNIP2, TMEM41A, SNX16, SREBF2, VPS37C, PPP1CC, DNM1, GALNT1, SMG1, GATA6, HIKESHI, KLC1, SLC9A7, PAFAH1B1, SPOPL, DNAJC16, ONECUT2, LONP2, CYB561D1, CABP7, SLC25A37,
NRGN, USP31, TXNRD1, AEBP2, UBE2Z, SERTAD2, EMC1, PIGK, CLIC4, SPOUT1, HNRNPF, AMOTL1, AGPS, G3BP2, PPP1CB, CCDC144A, TRAF3, ARID5B, WT1, SOWAHA, ITSN2, ST8SIA3, ATP2B1, BMP1, SRP19,
PLA2G4F, EHD2, NIPAL3, RHBDD1, NCBP3, CCNG1, HOXC11, COX8A, COL2A1, SIPA1L3, STXBP6, LPL, FAM171A1, SSU72, PDCD6-AHRR, AC068946.2, SYNJ1, UBR1, CXCL16, SRGAP2, STK38L, FBXO33, POLA1, SLC36A1, MARCKSL1,
ZIC2, SRSF9, CD164, PLEKHH1, E2F7, MCF2L, ZBTB7A, CCNJ, SFXN1, AQP4, SLC4A7, DYNC1LI2, TUSC3, CLSTN2, ERO1A, RASGRP3, LPGAT1, RASAL2, SOX2, EPB41, GALC, FBXW7, AL441992.2, TMCO1, RNF216,
REEP2, TBC1D4, SEC22A, BRPF3, FAM193B, SYBU, NSD1, ZNF655, WBP1L, USB1, CKAP4, CRNKL1, EMP2, G0S2, NDUFA2, LARP4, BAZ2A, AKAP1, ZSWIM3, TAF1, RRAGD, CTH, GPNMB, BAZ2B, STOM,
CLTA, SLC30A9, FHIP2A, MCCC2, ABI2, PPFIA1, DDX6, ACSL3, TMEM97, RPN1, CHD3, ZBED6, OSBPL2, GCC2, ZMYM4, ANKZF1, CPEB3, CHUK, TAF8, ZNF264, NUMB, RPL28, RNF141, CDS1, ISL1,
RAB11FIP1, GYS1, SNAP25, HOXA9, NPAT, CCP110, MAPK3, MTMR14, STYK1, LOX, RHOBTB1, TRIM44, SRSF6, MBD2, ELOF1, FUT9, PREX1, GALNT4, YARS1, STYX, FEZ2, ELOVL1, PRICKLE1, ID2, MOSMO,
PMAIP1, RBPJ, LONRF2, ANP32E, PRPF19, DYNLL2, NCEH1, SFXN4, STK10, UBFD1, GCA, DUS4L-BCAP29, LYPD3, QKI, FBRSL1, TBX3, ZCCHC24, DNAJB12, PHAF1, FZD3, SUMF2, FOS, KPNA4, TCEA1, FBXL18,
CRAMP1, RBM12B, BTN2A1, KLHL21, WASL, AC068580.4, UCK2, RPS6KA4, ENTPD6, NR2F2, RBL1, CYTH3, SCARB2, ETV5, CREBRF, CD109, LARP4B, MARCKS, FAM8A1, KLF2, PDLIM5, EMG1, STARD4, SNX6, ZDHHC17,
RAC1, FLVCR1, LRIF1, CD151, LETM1, PNKD, CAPZA1, AGPAT5, TMEM184A, DLGAP1, GSE1, BCORL1, GALNT3, KIF1A, ELP6, GRIN3A, LETMD1, HSPB8, SAR1A, SCN1A, VIP, MTMR2, FUBP3, MIER2, PHF12,
OTULIN, KPNB1, MRPL32, PSME3IP1, ATP8A1, PABPC1, SCD, FZD6, HYCC1, CPEB4, POLR1F, OAZ2, SFPQ, CTDSP2, RAD1, ZNF460, PAX9, ZNF33B, RUSC1, CPSF6, CANT1, RIPOR2, EIF3B, GFPT1, TNRC18,
FOSB, SYDE1, TSPAN6, SLC7A1, PPP4C, SREK1, MBNL1, SRL, BNIP3, PANK3, DLC1, RAB27A, AL358113.1, EIF3F, ELOVL6, IPO9, BLOC1S6, AMMECR1L, CD47, ZNF24, TBC1D9B, PNISR, SLC16A1, FAM78A, DNER,
B4GALT1, SETD7, SHQ1, SH3BP5, FADS1, PRPF38A, MSN, NEK6, ALDH1L2, ZNF780B, KCNAB1, WDFY2, ID3, PABPN1, B3GALNT1, SRPK2, PDIA5, RETREG1, MLLT11, KPNA6, MAP1B, FIGN, SPTLC2, THSD4, ARPC5,
DUS2, LMF2, TMEM68, YAP1, PTPRB, TOR1B, KIN, TRAPPC10, RARS1, PAICS, ZNF304, RCOR1, LITAF, RHOA, TACC1, LBR, PLCH1, MRPL30, AFF4, RNF146, ENC1, MMP16, SDR39U1, NEDD4, MAP1S,
CERK, TMSB10, MXI1, IKZF2, STK40, CLK4, CACNB2, FOXG1, TMEM106B, SURF4, KLF4, WFS1, RIN2, AC244197.3, DGKE, CREB1, UBA6, PCSK9, PISD, ALDH4A1, MTARC1, BCAT1, SPOCK2, KCTD7, JAZF1,
SMPD4, PATL1, ALDH5A1, SLC35F1, COMMD3-BMI1, ZNF529, MATCAP2, SPRY4, SOCS6, PAQR5, UBE2F, PKIA, TMTC3, TBK1, PAFAH2, KIRREL1, DAZAP1, CSRNP3, PMM2, HGSNAT, C19orf12, ZNF746, EPHA2, COX10, PPP2R1B,
VOPP1, SPPL3, HMGA1, PLA2G15, EYA3, FBXW11, NIBAN1, AGO1, MTUS1, SFXN2, ZNF84, CCDC88C, WDR43, CPSF2, NPC1, SNX25, TMBIM6, SMG8, RNF139, PALS2, APAF1, ARID2, TM4SF18, KIF5B, SSH1,
CMIP, TRABD, FSTL3, FGFBP3, SLC60A2, WASHC4, PYGB, BEX3, STC1, PRRG1, XPO4, RNF182, NR5A2, GNA12, WDR4, CCSER1, AK3, DCUN1D4, NOL9, WDR26, JMJD1C, GRB10, SLC7A2, COMMD2, TSPAN1,
LBH, LRPPRC, AGFG2, TRPM7, OLR1, PGAP1, TRIM37, SLC6A6, TEAD1, ZHX1, TTPAL, FAM177A1, STAM, HERC2, BCL11A, LSM14A, CRYBG1, WDFY1, NCOA3, CSRNP2
